Organism: Danio rerio
Source: ZFIN single-gene phenotypes, by affected structure or process
Aspect: zebrafish anatomy

Genes whose perturbation gives this phenotype (30):
- rcl1 (RNA terminal phosphate cyclase-like 1): (decreased distribution) rcl1<hi2452Tg/hi2452Tg> (AB) ZDB-PUB-210522-5
- apc (APC regulator of WNT signaling pathway): (decreased size) apc<hu745/+> ZDB-PUB-080701-3; (aplastic) apc<hu745/hu745> ZDB-PUB-080701-3
- cdx4 (caudal type homeobox 4): (mislocalised posteriorly) cdx4<hi2188aTg/+> ZDB-PUB-080226-20; (mislocalised posteriorly) cdx4<hi2188aTg/hi2188aTg> ZDB-PUB-080226-20
- lama1 (laminin subunit alpha 1): (decreased amount) jh1Tg + MO2-lama1 ZDB-PUB-210207-6
- irx3a (iroquois homeobox 3a): (has fewer parts of type pancreatic A cell) WT + MO1-irx3a + MO2-irx3a ZDB-PUB-100119-21; (has fewer parts of type pancreatic B cell) WT + MO1-irx3a + MO2-irx3a ZDB-PUB-100119-21; (has extra parts of type pancreatic epsilon cell) WT + MO1-irx3a + MO2-irx3a ZDB-PUB-100119-21
- bbs1 (Bardet-Biedl syndrome 1): (decreased amount) TU + MO1-bbs1 ZDB-PUB-151024-3
- fhl1b (four and a half LIM domains 1b): (endocrine cell increased distribution) ulg515Tg + MO1-fhl1b + MO2-fhl1b ZDB-PUB-160205-2
- noto (notochord homeobox): (has fewer parts of type pancreatic B cell) noto<tk241/tk241> ZDB-PUB-010205-4
- hnf1ba (HNF1 homeobox Ba): (aplastic) hnf1ba<hi2169Tg/hi2169Tg> ZDB-PUB-080722-19
- bbs4 (Bardet-Biedl syndrome 4): (decreased amount) TU + MO1-bbs4 ZDB-PUB-151024-3
- rnf152 (ring finger protein 152): (decreased amount) WT + MO1-rnf152 ZDB-PUB-171226-2
- gpr161b (G protein-coupled receptor 161b): (mislocalised) WT + MO1-gpr161b ZDB-PUB-080902-26
- gpc4 (glypican 4): (split medially) gpc4<m818/m818> ZDB-PUB-010205-4
- nr5a2 (nuclear receptor subfamily 5, group A, member 2): (decreased distribution) nr5a2<oz3/+> ZDB-PUB-160731-1; (decreased distribution) nr5a2<oz3/oz3> ZDB-PUB-160731-1; (decreased size) nr5a2<oz3/+> ZDB-PUB-160731-1; 1 more
- tspan4a (tetraspanin 4a): (decreased size) tspan4a<tsu2cd/tsu2cd> ZDB-PUB-190803-9; (morphology) tspan4a<tsu2cd/tsu2cd> ZDB-PUB-190803-9
- gjc4b (gap junction protein gamma 4b): (mislocalised radially) WT + MO1-gjc4b ZDB-PUB-091023-7
- tspan6 (tetraspanin 6): (decreased size) tspan6<tsu10ci/tsu10ci> ZDB-PUB-190803-9; (morphology) tspan6<tsu10ci/tsu10ci> ZDB-PUB-190803-9
- dnmt3bb.1 (DNA methyltransferase 3 beta, tandem duplicate b.1): (position) twu34Tg + MO1-dnmt3bb.1 ZDB-PUB-170909-7
- tdgf1 (teratocarcinoma-derived growth factor 1): (lacks all parts of type pancreatic B cell) tdgf1<m134/m134> (AB) ZDB-PUB-010205-4
- lnx2a (ligand of numb-protein X 2a): (increased distribution) jh1Tg + MO1-lnx2a ZDB-PUB-150924-11
- kics2 (KICSTOR subunit 2): (left side mislocalised) AB/EKW + MO1-kics2 ZDB-PUB-250119-2
- nkx6-2 (NK6 homeobox 2): (has fewer parts of type endocrine cell) AB + MO3-nkx6.2 + MO4-nkx6.2 ZDB-PUB-100211-2; (has fewer parts of type pancreatic A cell) AB + MO3-nkx6.2 + MO4-nkx6.2 ZDB-PUB-100211-2
- tbx16 (T-box transcription factor 16): (split medially) tbx16<b104/b104> (AB) ZDB-PUB-010205-4
- ltv1 (LTV1 ribosome biogenesis factor): (decreased area) ltv1<swu54/swu54> (TU) ZDB-PUB-211026-10
- man1a2 (mannosidase, alpha, class 1A, member 2): (determination of pancreatic left/right asymmetry disrupted) WT + MO1-man1a2 ZDB-PUB-201120-132; (dorsal region spatial pattern) WT + MO1-man1a2 ZDB-PUB-201120-132
- slc25a17 (solute carrier family 25 member 17): (decreased amount) WT + MO2-slc25a17 ZDB-PUB-190613-5
- net1 (neuroepithelial cell transforming 1): (decreased amount) TU + MO1-net1 ZDB-PUB-170806-6
- yap1 (Yes1 associated transcriptional regulator): (lacks parts or has fewer parts of type cell) WT + MO1-yap1 ZDB-PUB-150711-17; (decreased size) WT + MO1-yap1 ZDB-PUB-150711-17
- dusp4 (dual specificity phosphatase 4): (morphology) WT + MO1-dusp4 ZDB-PUB-080826-43
- nkx6-1 (NK6 homeobox 1): (absent) nkx6.1<ulg005/ulg005> (AB) ZDB-PUB-150904-11; (has fewer parts of type pancreatic A cell) AB + MO1-nkx6.1 + MO2-nkx6.1 ZDB-PUB-100211-2; (has fewer parts of type endocrine cell) AB + MO1-nkx6.1 + MO2-nkx6.1 ZDB-PUB-100211-2

Further genes annotated to more specific terms (11):
bmp2a dachb dhps fscn1a hhex isl1a med12 mnx1 pdx1 ppp1r12a ptf1a

Phenotype: pancreatic bud
Embryonic structure that develops from the pancreas primordium and develops into the pancreas.  At Prim-5 the buds are located between the dorsal aorta and the posterior cardinal vein.
Identifier: ZFA:0001390
Synonyms: pancreatic buds
Parent terms: is a anatomical entity; is a embryonic structure; part of pancreatic system
Child terms with annotated genes: anterior pancreatic bud (7); posterior pancreatic bud (7)
